Phenotype: abnormal long bone metaphysis morphology
Species: Mus musculus
Database: Mouse Genome Informatics, Mammalian Phenotype annotations of single-gene genotypes
Description: any structural anomaly of the conical section of bone between the epiphysis and diaphysis of the long bones; this section grows during childhood and juvenile stages and is completely ossified in adults
Identifier: MP:0000133
Synonyms: abnormal metaphysis morphology
Parent terms: is a abnormal long bone morphology

Genes whose perturbation gives this phenotype (41):
- Sfrp4 (secreted frizzled-related protein 4): Sfrp4<tm1.1Lex>/Sfrp4<tm1.1Lex> PMID:27355534; Sfrp4<tm1.1Blan>/Sfrp4<tm1.1Blan> PMID:27355534
- Tcirg1 (T cell, immune regulator 1, ATPase, H+ transporting, lysosomal V0 protein A3): Tcirg1<oc>/Tcirg1<oc> PMID:3976544; Tcirg1<tm1Ypl>/Tcirg1<tm1Ypl> PMID:25811986
- Ltbp3 (latent transforming growth factor beta binding protein 3): Ltbp3<tm1Bdvc>/Ltbp3<tm1Bdvc> PMID:11790802
- Hapln1 (hyaluronan and proteoglycan link protein 1): Hapln1<tm1Nid>/Hapln1<tm1Nid> PMID:9988279
- Dmp1 (dentin matrix protein 1): Dmp1<tm1.1Mis>/Dmp1<tm1.1Mis> PMID:18257058; Dmp1<tm1Mis>/Dmp1<tm1Mis> PMID:18257058; Dmp1<tm1Mis>/Dmp1<tm1.1Mis> PMID:18257058; 1 more
- Smpd3 (sphingomyelin phosphodiesterase 3, neutral): Smpd3<fro>/Smpd3<fro> PMID:8456819
- smc (spondylo-metaphyseal chondrodysplasia): smc/smc
- Cyp27b1 (cytochrome P450, family 27, subfamily b, polypeptide 1): Cyp27b1<tm1Star>/Cyp27b1<tm1Star> PMID:11416036
- Alpl (alkaline phosphatase, liver/bone/kidney): Alpl<tm1Jlm>/Alpl<tm1Jlm> PMID:9056646
- Inpp5d (inositol polyphosphate-5-phosphatase D): Inpp5d<tm1Rkh>/Inpp5d<tm1Rkh> PMID:12161749
- Spp1 (secreted phosphoprotein 1): Spp1<tm1.1Dhd>/Spp1<tm1.1Dhd> PMID:18050311
- Fgf23 (fibroblast growth factor 23): Fgf23<tm1Sliu>/Fgf23<tm1Sliu> PMID:16449303
- Hspg2 (perlecan (heparan sulfate proteoglycan 2)): Hspg2<tm1Ref>/Hspg2<tm1Ref> PMID:12814946
- Galc (galactosylceramidase): Galc<twi>/Galc<twi> PMID:20441793
- Vdr (vitamin D (1,25-dihydroxyvitamin D3) receptor): Vdr<tm1Ska>/Vdr<tm1Ska> PMID:9241280
- Snx10 (sorting nexin 10): Snx10<tm1a(EUCOMM)Raba>/Snx10<tm1a(EUCOMM)Raba> PMID:25811986
- Slc37a4 (solute carrier family 37 (glucose-6-phosphate transporter), member 4): Slc37a4<tm1Jyc>/Slc37a4<tm1Jyc> PMID:12925567
- Col2a1 (collagen, type II, alpha 1): Col2a1<tm1Prc>/Col2a1<tm1Prc> PMID:11680679; Col2a1<Lpk>/Col2a1<+> PMID:22028304
- Slc39a13 (solute carrier family 39 (metal ion transporter), member 13): Slc39a13<tm1Thir>/Slc39a13<tm1Thir> PMID:18985159
- Col11a1 (collagen, type XI, alpha 1): Col11a1<cho>/Col11a1<cho> PMID:4100752
- Antxr1 (anthrax toxin receptor 1): Antxr1<tm1.2Bstc>/Antxr1<tm1.2Bstc> PMID:19622764
- Pthlh (parathyroid hormone-like peptide): Pthlh<tm1Hmk>/Pthlh<tm1Hmk> PMID:8314082
- Thra (thyroid hormone receptor alpha): Thra<tm1Syc>/Thra<+> PMID:24914936
- Mitf (melanogenesis associated transcription factor): Mitf<Mi-Or>/Mitf<Mi-Or> PMID:7495310
- Itgb2 (integrin beta 2): Itgb2<tm2Bay>/Itgb2<tm2Bay> PMID:16172402
- Traf6 (TNF receptor-associated factor 6): Traf6<tm1Mak>/Traf6<tm1Mak> PMID:10215628
- Tnfsf11 (tumor necrosis factor (ligand) superfamily, member 11): Tnfsf11<tm1.2Htaka>/Tnfsf11<tm1.2Htaka> PMID:21909105
- Ptprc (protein tyrosine phosphatase receptor type C): Ptprc<tm1Mak>/Ptprc<tm1Mak> PMID:18779349
- Bgn (biglycan): Bgn<tm1Mfy>/Y PMID:9731537
- Recql4 (RecQ protein-like 4): Recql4<tm1Abe>/Recql4<tm1Abe> PMID:12915449
- Cav1 (caveolin 1, caveolae protein): Cav1<tm1Mls>/Cav1<tm1Mls> PMID:17550335; Cav1<tm1Mls>/Cav1<tm1Mls> PMID:16995819
- Lrrk1 (leucine-rich repeat kinase 1): Lrrk1<tm1.1Smo>/Lrrk1<tm1.1Smo> PMID:23526378
- Tnfrsf11a (tumor necrosis factor receptor superfamily, member 11a, NFKB activator): Tnfrsf11a<tm1.1Sral>/Tnfrsf11a<tm1.1Sral> PMID:33724536
- Fgfr3 (fibroblast growth factor receptor 3): Fgfr3<tm3.1Cxd>/Fgfr3<tm3.1Cxd> PMID:10587515; Fgfr3<tm1.1(FGFR3*)Ytc>/Fgfr3<tm1.1(FGFR3*)Ytc> PMID:28230213; Fgfr3<tm1.1(FGFR3*)Ytc>/Fgfr3<+> PMID:28230213
- cby (chubby): cby/cby PMID:3571949
- Fos (Fos proto-oncogene, AP-1 transcription factor subunit): Fos<tm1Wag>/Fos<tm1Wag> PMID:1465144
- Phex (phosphate regulating endopeptidase homolog, X-linked): Phex<Ska1>/Phex<Ska1> PMID:12414538
- Acp5 (acid phosphatase 5, tartrate resistant): Acp5<tm1Ahdm>/Acp5<tm1Ahdm> PMID:8898228; Acp5<tm1Ahdm>/Acp5<+> PMID:8898228
- Hcst (hematopoietic cell signal transducer): Hcst<tm1.1Cln>/Hcst<tm1.1Cln> PMID:19251634
- Sumf1 (sulfatase modifying factor 1): Sumf1<Gt(RST760)Byg>/Sumf1<Gt(RST760)Byg> PMID:17360554
- Prkar1a (protein kinase, cAMP dependent regulatory, type I, alpha): Prkar1a<tm1.1Geno>/Prkar1a<+> PMID:27589370
